ubiquitin-like ligase-substrate adaptor activity
Caenorhabditis elegans, Gene Ontology annotations

The binding activity of a molecule that brings together a ubiquitin-like ligase (including ubiquitin ligase and UFM1 ligase) and its substrate. Usually mediated by F-box BTB/POZ domain proteins.

Identifier: GO:1990756
Synonyms: protein binding, bridging involved in substrate recognition for ubiquitination; ubiquitin ligase substrate adaptor
Parent terms: is a enzyme-substrate adaptor activity
Aspect: molecular function
Evidence codes: IBA biological aspect of ancestor; ISS sequence or structural similarity

Genes annotated directly (1):
- sel-1 (S5 DRBM domain-containing protein): enables, ISS

Genes annotated directly: enables, IBA (23):
C53A5.11, C53A5.9, cdkr-3, csa-1, dre-1, F47D12.7, fbxo-11.2, fem-1, fsn-1, ivns-1, kel-1, kel-10, kel-20, kel-3, kel-8, lin-23, M18.6, skpt-1, spe-26, spsb-1, spsb-2, vhl-1, Y50D7A.1
